# basic amino acid transmembrane import into vacuole

Organism: Aspergillus nidulans FGSC A4
Source: Gene Ontology annotations
Aspect: biological process
Evidence codes: IEA electronic annotation

The directed movement of basic amino acids into the vacuole across the vacuolar membrane.

Genes annotated directly (1):
- ANIA_03665 (sulfate transporter family protein): involved in, IEA

Further genes annotated to more specific terms (1):
ANIA_10338

Identifier: GO:0034490
Parent terms: is a amino acid transmembrane import into vacuole; is a basic amino acid transmembrane transport
Child terms with annotated genes: L-histidine transmembrane import into vacuole (1); L-lysine transmembrane import into vacuole (1); L-arginine transmembrane import into vacuole (1)
